# regulation of modification of synaptic structure (GO:1905244)

Organism: Mus musculus
Source: miEAA, GO Annotations indirect mature

microRNAs (26):
mmu-let-7b-5p, mmu-miR-124-3p, mmu-miR-133a-3p, mmu-miR-149-5p, mmu-miR-155-5p, mmu-miR-181a-5p, mmu-miR-24-3p, mmu-miR-27a-3p, mmu-miR-27b-3p, mmu-miR-30e-5p, mmu-miR-31-5p, mmu-miR-324-3p, mmu-miR-329-3p, mmu-miR-362-3p, mmu-miR-466d-5p, mmu-miR-466f-3p, mmu-miR-466i-3p, mmu-miR-466i-5p, mmu-miR-466k, mmu-miR-466l-5p, mmu-miR-466m-3p, mmu-miR-466o-3p, mmu-miR-672-5p, mmu-miR-673-5p, mmu-miR-694,
mmu-miR-872-5p
